microRNA set: KSR1
Species: Homo sapiens
Database: miEAA, NPInter mature

microRNAs (13):
hsa-miR-296-3p, hsa-miR-505-3p, hsa-miR-765, hsa-miR-3202, hsa-miR-130a-3p, hsa-miR-1289, hsa-miR-542-3p, hsa-miR-23b-3p, hsa-miR-23c, hsa-miR-1248, hsa-miR-758-3p, hsa-miR-9-5p, hsa-miR-23a-3p
